Organism: Homo sapiens
Source: PathWhiz, Enrichment Map gene sets

Genes (7):
PPT1, ECHS1, ACAA2, HADHA, HADHB, HSD17B10, MECR

Pathway: Long-Chain-3-Hydroxyacyl-CoA Dehydrogenase Deficiency (LCHAD)
Identifier: PW000520
